abnormal endocardial heart tube morphology
Mus musculus (genes given as human orthologs), Harmonizome dataset MPO Gene-Phenotype Associations

any structural anomaly of the paired, longitudinal, endothelial-lined channels formed from the cardiogenic mesoderm in embryonic development; angiogenic cell clusters (aka angioblastic cords) located in a horse-shoe shape configuration in the cardiogenic plate coalesce to form the right and left endocardial heart tubes which then fuse in cephalo-caudal direction to form a single primitive heart tube (Mammalian Phenotype Ontology, MP_0012700)

Link: http://www.informatics.jax.org/searches/Phat.cgi?id=MP:0012700
Set type: phenotype
Association: gene-phenotype associations from phenotyping studies of knockout mice
Measurement: association by various assays depending on phenotype

Genes (1):
- APC (APC regulator of Wnt signaling pathway)
